Sleeplessness
Homo sapiens, DisGeNET, all sources

UMLS: C0917801
Class: Sign or Symptom

Score 0.3 or more (4):
MEIS1, ADORA2A, GABRB3, LMX1B

Score 0.1 to 0.3 (37):
- HCRT (hypocretin neuropeptide precursor)
- PRNP (prion protein (Kanno blood group))
- CLCNKB (chloride voltage-gated channel Kb)
- CPOX (coproporphyrinogen oxidase)
- CRY1 (cryptochrome circadian regulator 1)
- DCTN1 (dynactin subunit 1)
- ELN (elastin)
- GTF2I (general transcription factor IIi)
- HLA-DQB1 (major histocompatibility complex, class II, DQ beta 1)
- HLA-DRB1 (major histocompatibility complex, class II, DR beta 1)
- HMBS (hydroxymethylbilane synthase)
- LIMK1 (LIM domain kinase 1)
- MEN1 (menin 1)
- PRKN (parkin RBR E3 ubiquitin protein ligase)
- PODXL (podocalyxin like)
- QARS1 (glutaminyl-tRNA synthetase 1)
- RFC2 (replication factor C subunit 2)
- SLC12A3 (solute carrier family 12 member 3)
- SNCA (synuclein alpha)
- UCHL1 (ubiquitin C-terminal hydrolase L1)
- CLIP2 (CAP-Gly domain containing linker protein 2)
- BAZ1B (bromodomain adjacent to zinc finger domain 1B)
- GTF2IRD1 (GTF2I repeat domain containing 1)
- DNAJC6 (DnaJ heat shock protein family (Hsp40) member C6)
- SLC25A13 (solute carrier family 25 member 13)
- TUBB3 (tubulin beta 3 class III)
- FARS2 (phenylalanyl-tRNA synthetase 2, mitochondrial)
- PARK7 (Parkinsonism associated deglycase)
- ZNF365 (zinc finger protein 365)
- SIN3A (SIN3 transcription regulator family member A)
- TBL2 (transducin beta like 2)
- HTRA2 (HtrA serine peptidase 2)
- VPS13C (vacuolar protein sorting 13 homolog C)
- PINK1 (PTEN induced kinase 1)
- LRRK2 (leucine rich repeat kinase 2)
- NAGS (N-acetylglutamate synthase)
- UNC80 (unc-80 subunit of NALCN channel complex)

Score below 0.1, mostly text-mined (133):
- CRP (C-reactive protein)
- CLOCK (clock circadian regulator)
- OPN1SW (opsin 1, short wave sensitive)
- SLC6A4 (solute carrier family 6 member 4)
- BDNF (brain derived neurotrophic factor)
- REM1 (RRAD and GEM like GTPase 1)
- SERPINA3 (serpin family A member 3)
- ACTG1 (actin gamma 1)
- ACTG2 (actin gamma 2, smooth muscle)
- GAD1 (glutamate decarboxylase 1)
- FHL5 (four and a half LIM domains 5)
- ACOT7 (acyl-CoA thioesterase 7)
- COPD (Pulmonary disease, chronic obstructive, severe early-onset)
- ACTBL2 (actin beta like 2)
- POTEKP (POTE ankyrin domain family member K, pseudogene)
- POTEM (POTE ankyrin domain family member M)
- HTR2A (5-hydroxytryptamine receptor 2A)
- IL6 (interleukin 6)
- PSG5 (pregnancy specific beta-1-glycoprotein 5)
- SDHD (succinate dehydrogenase complex subunit D)
- VIP (vasoactive intestinal peptide)
- PER3 (period circadian regulator 3)
- SLC17A5 (solute carrier family 17 member 5)
- MDD1 (Major depressive disorder)
- ACHE (acetylcholinesterase (Yt blood group))
- ADRA2A (adrenoceptor alpha 2A)
- JAG1 (jagged canonical Notch ligand 1)
- AHR (aryl hydrocarbon receptor)
- ALB (albumin)
- AMPD1 (adenosine monophosphate deaminase 1)
- AMT (aminomethyltransferase)
- AR (androgen receptor)
- BMAL1 (basic helix-loop-helix ARNT like 1)
- STS (steroid sulfatase)
- CASP9 (caspase 9)
- CYP2B6 (cytochrome P450 family 2 subfamily B member 6)
- CYP2C9 (cytochrome P450 family 2 subfamily C member 9)
- CYP3A4 (cytochrome P450 family 3 subfamily A member 4)
- CYP19A1 (cytochrome P450 family 19 subfamily A member 1)
- DRD2 (dopamine receptor D2)
- ELK3 (ETS transcription factor ELK3)
- ERCC2 (ERCC excision repair 2, TFIIH core complex helicase subunit)
- FLNA (filamin A)
- FLT4 (fms related receptor tyrosine kinase 4)
- FSHMD1A (facioscapulohumeral muscular dystrophy 1A)
- PRLHR (prolactin releasing hormone receptor)
- GSK3B (glycogen synthase kinase 3 beta)
- GSR (glutathione-disulfide reductase)
- HCRTR1 (hypocretin receptor 1)
- HCRTR2 (hypocretin receptor 2)
- HRES1 (HTLV-1 related endogenous sequence (pseudogene))
- IARS1 (isoleucyl-tRNA synthetase 1)
- IL1B (interleukin 1 beta)
- LCN2 (lipocalin 2)
- LEPR (leptin receptor)
- MXD1 (MAX dimerization protein 1)
- MAP6 (microtubule associated protein 6)
- SMCP (sperm mitochondria associated cysteine rich protein)
- MET (MET proto-oncogene, receptor tyrosine kinase)
- MAP3K10 (mitogen-activated protein kinase kinase kinase 10)
- MPST (mercaptopyruvate sulfurtransferase)
- MTNR1A (melatonin receptor 1A)
- MTNR1B (melatonin receptor 1B)
- NDUFS4 (NADH:ubiquinone oxidoreductase subunit S4)
- OAT (ornithine aminotransferase)
- OPRK1 (opioid receptor kappa 1)
- OPRM1 (opioid receptor mu 1)
- PAEP (progestagen associated endometrial protein)
- PAX6 (paired box 6)
- PDC (phosducin)
- PIGR (polymeric immunoglobulin receptor)
- POMC (proopiomelanocortin)
- PRL (prolactin)
- PSMD9 (proteasome 26S subunit, non-ATPase 9)
- ROM1 (retinal outer segment membrane protein 1)
- CCL11 (C-C motif chemokine ligand 11)
- STAC (SH3 and cysteine rich domain)
- STAR (steroidogenic acute regulatory protein)
- TNF (tumor necrosis factor)
- TPH1 (tryptophan hydroxylase 1)
- TPO (thyroid peroxidase)
- TST (thiosulfate sulfurtransferase)
- PAX8 (paired box 8)
- TAM (Myeloproliferative syndrome, transient (transient abnormal)
- MADD (MAP kinase activating death domain)
- TP63 (tumor protein p63)
- CDK5R1 (cyclin dependent kinase 5 regulatory subunit 1)
- PER2 (period circadian regulator 2)
- TIMELESS (timeless circadian regulator)
- WASF1 (WASP family member 1)
- PKD2L1 (polycystin 2 like 1, transient receptor potential cation channel)
- ADIPOQ (adiponectin, C1Q and collagen domain containing)
- ABCB6 (ATP binding cassette subfamily B member 6 (LAN blood group))
- IGSF6 (immunoglobulin superfamily member 6)
- SEMA4D (semaphorin 4D)
- CTCF (CCCTC-binding factor)
- PPARGC1A (PPARG coactivator 1 alpha)
- UTS2 (urotensin 2)
- TPPP (tubulin polymerization promoting protein)
- PLEKHM2 (pleckstrin homology and RUN domain containing M2)
- DDAH2 (DDAH family member 2, ADMA-independent)
- DDAH1 (dimethylarginine dimethylaminohydrolase 1)
- PART1 (prostate androgen-regulated transcript 1)
- FBXO3 (F-box protein 3)
- PYCARD (PYD and CARD domain containing)
- GAL (galanin and GMAP prepropeptide)
- SIAE (sialic acid acetylesterase)
- TMED9 (transmembrane p24 trafficking protein 9)
- PPP2R3C (protein phosphatase 2 regulatory subunit B''gamma)
- MOCOS (molybdenum cofactor sulfurase)
- MSTO1 (misato mitochondrial distribution and morphology regulator 1)
- CHDH (choline dehydrogenase)
- CPAP (centrosome assembly and centriole elongation protein)
- USE1 (unconventional SNARE in the ER 1)
- ZC4H2 (zinc finger C4H2-type containing)
- UBE2Z (ubiquitin conjugating enzyme E2 Z)
- EBPL (EBP like)
- CD200R1 (CD200 receptor 1)
- PPARGC1B (PPARG coactivator 1 beta)
- GSC (goosecoid homeobox)
- FREM3 (FRAS1 related extracellular matrix 3)
- RLS1 (Restless legs syndrome, susceptibility to)
- PCSK9 (proprotein convertase subtilisin/kexin type 9)
- IS1 (Adolescent idiopathic scoliosis)
- ARSI (arylsulfatase family member I)
- NDUFS7 (NADH:ubiquinone oxidoreductase core subunit S7)
- GTF2H5 (general transcription factor IIH subunit 5)
- MIR146A (microRNA 146a)
- MIR182 (microRNA 182)
- MARCHF11 (membrane associated ring-CH-type finger 11)
- RLS3 (Restless legs syndrome 3)
- CELIAC6 (Celiac disease, susceptibility to, 6)
- OCLN (occludin)
